# schistosomiasis

Organism: Saccharomyces cerevisiae S288C
Source: Alliance of Genome Resources disease annotations
Evidence codes: IEA electronic annotation

A parasitic helminthiasis infectious disease that involves infection of the intestine, urinary tract, skin, liver and spleen caused by multiple species of the trematode fluke of the genus Schistosoma. The symptoms include fever, chills, nausea, abdominal pain, diarrhea, malaise, myalgia, liver and spleen enlargement, rash and hematuria.

Associated genes (1):
- BUD31 (U2 snRNP complex subunit BUD31): marker via orthology, IEA based on Bud31 (Rno)

Identifier: DOID:1395
Synonyms: bilharziases; Bilharziasis; Katayama Fever; schistosomiases
Parent terms: is a fasciolopsiasis
